Genes closest to the lead SNPs from Ben Neale's v2 analysis of the UK biobank response to the Worrier question
Homo sapiens, Enrichr library Enrichr Users Contributed Lists 2020

Set type: gene lists contributed by users
Resource: https://maayanlab.cloud/Enrichr

Genes (56):
- PTPRD (protein tyrosine phosphatase receptor type D)
- CRB1 (crumbs cell polarity complex component 1)
- TCF4 (transcription factor 4)
- EP300 (EP300 lysine acetyltransferase)
- KLF11 (KLF transcription factor 11)
- CACNA1E (calcium voltage-gated channel subunit alpha1 E)
- MC4R (melanocortin 4 receptor)
- HLA-DQB2 (major histocompatibility complex, class II, DQ beta 2)
- SEC23B (SEC23 homolog B, COPII component)
- CELF4 (CUGBP Elav-like family member 4)
- MYO1H (myosin IH)
- NT5C2 (5'-nucleotidase, cytosolic II)
- NSF (N-ethylmaleimide sensitive factor, vesicle fusing ATPase)
- TBC1D22A (TBC1 domain family member 22A)
- PRSS12 (serine protease 12)
- STAG1 (STAG1 cohesin complex component)
- C1GALT1 (core 1 synthase, glycoprotein-N-acetylgalactosamine 3-beta-galactosyltransferase 1)
- YPEL4 (yippee like 4)
- PRSS36 (serine protease 36)
- GLIS3 (GLIS family zinc finger 3)
- SND1 (staphylococcal nuclease and tudor domain containing 1)
- TNXB (tenascin XB)
- SNX2 (sorting nexin 2)
- XKR6 (XK related 6)
- SATB2 (SATB homeobox 2)
- PTCH1 (patched 1)
- B3GALT1 (beta-1,3-galactosyltransferase 1)
- PAX6 (paired box 6)
- FAM76B (family with sequence similarity 76 member B)
- TAC1 (tachykinin precursor 1)
- MAT2B (methionine adenosyltransferase 2 non-catalytic beta subunit)
- LRRC37B (leucine rich repeat containing 37B)
- CADM2 (cell adhesion molecule 2)
- HLA-DQB1 (major histocompatibility complex, class II, DQ beta 1)
- BLK (BLK proto-oncogene, Src family tyrosine kinase)
- LINC02210-CRHR1 (LINC02210-CRHR1 readthrough)
- ARPP21 (cAMP regulated phosphoprotein 21)
- SLC38A3 (solute carrier family 38 member 3)
- TXNL1 (thioredoxin like 1)
- FCF1 (FCF1 rRNA-processing protein)
- MFHAS1 (multifunctional ROCO family signaling regulator 1)
- LRRC37A3 (leucine rich repeat containing 37 member A3)
- PAFAH1B1 (platelet activating factor acetylhydrolase 1b regulatory subunit 1)
- BDNF (brain derived neurotrophic factor)
- LRRC37A (leucine rich repeat containing 37A)
- LRRC37A2 (leucine rich repeat containing 37 member A2)
- CAMTA1 (calmodulin binding transcription activator 1)
- HIVEP1 (HIVEP zinc finger 1)
- RBFOX1 (RNA binding fox-1 homolog 1)
- SNX19 (sorting nexin 19)
- LINGO1 (leucine rich repeat and Ig domain containing 1)
- CRHR1 (corticotropin releasing hormone receptor 1)
- GRID2 (glutamate ionotropic receptor delta type subunit 2)
- CXXC4 (CXXC finger protein 4)
- GABRG2 (gamma-aminobutyric acid type A receptor subunit gamma2)
- TNXA (tenascin XA (pseudogene))
